Organism: Mus musculus
Source: MSigDB 2026.2.Mm, Mammalian Phenotype Ontology

Members (43):
- Adipoq (adiponectin, C1Q and collagen domain containing)
- Ager (advanced glycosylation end product-specific receptor)
- Ano5 (anoctamin 5)
- Apoe (apolipoprotein E)
- Ccn3 (cellular communication network factor 3)
- Clec2d (C-type lectin domain family 2, member d)
- Col2a1 (collagen, type II, alpha 1)
- Cxxc5 (CXXC finger 5)
- Dmd (dystrophin, muscular dystrophy)
- Ezh2 (enhancer of zeste 2 polycomb repressive complex 2 subunit)
- Fgfr3 (fibroblast growth factor receptor 3)
- Frzb (frizzled-related protein)
- Gja1 (gap junction protein, alpha 1)
- Gsk3b (glycogen synthase kinase 3 beta)
- Gsn (gelsolin)
- Gt(ROSA)26Sor (gene trap ROSA 26, Philippe Soriano)
- Gulp1 (GULP, engulfment adaptor PTB domain containing 1)
- Hivep3 (human immunodeficiency virus type I enhancer binding protein 3)
- Hspg2 (perlecan (heparan sulfate proteoglycan 2))
- Igf2 (insulin-like growth factor 2)
- Itgb3 (integrin beta 3)
- Lrp4 (low density lipoprotein receptor-related protein 4)
- Lrrk1 (leucine-rich repeat kinase 1)
- Mir188 (microRNA 188)
- Mstn (myostatin)
- Nos3 (nitric oxide synthase 3, endothelial cell)
- Notum (notum palmitoleoyl-protein carboxylesterase)
- Npffr2 (neuropeptide FF receptor 2)
- Pcolce (procollagen C-endopeptidase enhancer protein)
- Pgr (progesterone receptor)
- Pth (parathyroid hormone)
- Pthlh (parathyroid hormone-like peptide)
- Rab33b (RAB33B, member RAS oncogene family)
- Sh3bp2 (SH3-domain binding protein 2)
- Smurf1 (SMAD specific E3 ubiquitin protein ligase 1)
- Sost (sclerostin)
- Spon1 (spondin 1, (f-spondin) extracellular matrix protein)
- Stat1 (signal transducer and activator of transcription 1)
- Thbs2 (thrombospondin 2)
- Thra (thyroid hormone receptor alpha)
- Thrb (thyroid hormone receptor beta)
- Vcp (valosin containing protein)
- Zfp467 (zinc finger protein 467)

Gene set: MP_INCREASED_COMPACT_BONE_THICKNESS
thicker than normal superficial layer of compact bone
Exact source: MP:0004148
